# early-onset nuclear cataract

Organism: Homo sapiens
Source: GenCC gene-disease validity submissions

Genes (18):
- CRYBA2 (crystallin beta A2): supportive (autosomal dominant, Orphanet) PMID:23508780
- CRYBB2 (crystallin beta B2): supportive (autosomal dominant, Orphanet) PMID:19649175 PMID:24384146
- CRYBB1 (crystallin beta B1): supportive (autosomal dominant, Orphanet) PMID:17460281 PMID:18432316
- CRYGD (crystallin gamma D): supportive (autosomal dominant, Orphanet) PMID:21031598 PMID:24384146
- GJA8 (gap junction protein alpha 8): supportive (autosomal dominant, Orphanet) PMID:14627691 PMID:24384146
- UNC45B (unc-45 myosin chaperone B): supportive (autosomal dominant, Orphanet) PMID:24549050
- MIP (major intrinsic protein of lens fiber): supportive (autosomal dominant, Orphanet) PMID:21245956 PMID:21647270
- EPHA2 (EPH receptor A2): supportive (autosomal dominant, Orphanet) PMID:24014202
- GJA3 (gap junction protein alpha 3): supportive (autosomal dominant, Orphanet) PMID:16234473 PMID:20431721
- NHS (NHS actin remodeling regulator): supportive (autosomal dominant, Orphanet) PMID:19414485 PMID:24384146
- CRYBA1 (crystallin beta A1): supportive (autosomal dominant, Orphanet) PMID:21686330 PMID:24384146
- CRYGC (crystallin gamma C): supportive (autosomal dominant, Orphanet) PMID:18618005 PMID:24384146
- CRYAB (crystallin alpha B): supportive (autosomal dominant, Orphanet) PMID:19597569 PMID:24384146
- CRYAA (crystallin alpha A): supportive (autosomal dominant, Orphanet) PMID:19390652 PMID:24074001
- FYCO1 (FYVE and coiled-coil domain autophagy adaptor 1): supportive (autosomal dominant, Orphanet) PMID:21636066 PMID:24384146
- BFSP1 (beaded filament structural protein 1): supportive (autosomal dominant, Orphanet) PMID:24379646
- WFS1 (wolframin ER transmembrane glycoprotein): supportive (autosomal dominant, Orphanet) PMID:23531866
- CRYBB3 (crystallin beta B3): supportive (autosomal dominant, Orphanet) PMID:15914629 PMID:23508780

Identifier: MONDO:0020376
